Organism: Arabidopsis thaliana
Source: AGRIS AtRegNet

Confirmed direct targets, activated, PMID 25265867 (1):
VND7

Transcription factor: XND1 (AT5G64530)
